# procollagen glucosyltransferase activity

Organism: Xenopus tropicalis
Source: Gene Ontology annotations
Aspect: molecular function
Evidence codes: IBA biological aspect of ancestor

Catalysis of the reaction: UDP-glucose + 5-(D-galactosyloxy)-L-lysine-procollagen = UDP + 1,2-D-glucosyl-5-D-(galactosyloxy)-L-lysine-procollagen.

Genes annotated directly (1):
- plod3 (procollagen-lysine, 2-oxoglutarate 5-dioxygenase 3): enables, IBA

Identifier: GO:0033823
Parent terms: is a glucosyltransferase activity; is a catalytic activity, acting on a protein
